Compound: PD182954
Species: Homo sapiens
Database: Probes & Drugs

Targets (6):
- CYP11B1 (cytochrome P450 family 11 subfamily B member 1): cellular pActivity 7.48
- CYP11B2 (cytochrome P450 family 11 subfamily B member 2): cellular pActivity 9.7
- CYP2B6 (cytochrome P450 family 2 subfamily B member 6): biochemical pActivity 4.0
- CYP2C19 (cytochrome P450 family 2 subfamily C member 19): biochemical pActivity 5.04
- CYP2C9 (cytochrome P450 family 2 subfamily C member 9): biochemical pActivity 5.54
- CYP2D6 (cytochrome P450 family 2 subfamily D member 6 (gene/pseudogene)): biochemical pActivity 4.3
